Organism: Mus musculus
Source: miEAA, GO Annotations indirect mature

microRNAs (2):
mmu-miR-190a-5p, mmu-miR-541-5p

microRNA set: negative regulation of actin cytoskeleton reorganization (GO:2000250)
